Brain Ischemia
Homo sapiens, Harmonizome dataset CTD Gene-Disease Associations

Link: http://ctdbase.org/detail.go?type=disease&acc=MESH:D002545
Set type: disease
Association: gene-disease associations by manual literature curation
Measurement: association by literature curation

Genes (790):
EGR1 SOD1 MAPK3 TP53 CCL4 CCL3 JUN CCL11 F5 IL1A CCR4 MMP9 IL17RA CHRM1 MAP2K1 BDNF ALB SOD2 CASP3 CASP9 IL10RB RELA IL1RN NFKBIA PARP1
NOS2 ASIC1 CCL2 IL1B CYCS GPX1 IL17A ICAM1 IL18 DYNLL1 MAPK1 PTGS2 NFKB1 HIF1A CXCL10 CAT UCP2 ACE IL12RB1 TNF CEBPB MTHFR F2 TNFRSF1B TNFRSF1A
STAT3 PLAU PLAT SELE DIABLO RB1 ADD3 BBC3 MPO IL6 FOS BAX BCL2 AGT NOS3 TGFB1 VEGFA EDN1 HSPA5 HMOX1 NOS1 AKT1 CCND1 GSK3B GFAP
REN FGF2 IGF1 MMP2 MAPK8 IFNG NGF TH BCL2L1 CXCL8 TLR4 PPARG PRKCD IL10 CYP3A4 PTK2 CYBA CYBB COL1A1 COL3A1 APP CREB1 CCL5 FASLG CXCL1
CALCA DDIT3 CASP8 SERPINE1 ABCC1 BAD APOE NPPA VCAM1 LEP MTOR FN1 BIRC5 ABCB1 CYP2E1 CCN2 IL2 CDKN1A TFRC PPARA DUSP1 SRC TAC1 CD44 HSPB1
MKI67 CDKN1B FAS IL4 JUNB MYC ABCC2 XDH CTNNB1 NCF1 CASP7 NFE2L2 PRKCB PRKCA TNFRSF11B EGFR RHOA TNFSF10 IGF1R LHB POMC MMP3 GSR GRIN2B CXCL12
S100B SLC2A4 SPP1 TIMP1 CEBPA SOCS3 EDNRA PCNA MAPK14 SNCA ATP2A2 NR3C1 ADORA2A PENK INS CRP CAV1 GAL THBS1 MMP1 TIMP2 NR1I2 PTGS1 CFLAR PRL
STAT1 CXCL2 VIM CLU DRD2 CDK2 NPY AVP BAK1 PPARGC1A TJP1 ADIPOQ SIRT1 SELP CXCR4 XBP1 CDK4 HSPA1A LPL CDH1 PDGFB SP1 NQO1 CASP6 LIF
ACTA2 FOXO1 FABP4 RPS6KB1 GSTM1 NPPB AIFM1 COL1A2 CASP1 GCLC BGLAP OXT RAF1 GSTP1 AGTR1 ADORA1 BIRC3 IGFBP5 CYP1A1 CX3CL1 ACO2 E2F1 HSPA9 SLC2A1 ACTB
RUNX2 SYP PRKCE BID PER1 CCNA2 GAPDH BECN1 H2AX BMP7 RAC1 ATF2 B2M ELK1 MAP2K2 ID1 IL12B MCL1 SREBF1 PLA2G2A NOX1 CYP1A2 NR4A1 ODC1 IGFBP4
TGFB2 CYP2C9 EIF4EBP1 FOXO3 LDLR CDK1 CNR1 IKBKB F3 SPARC CDC42 CAMK2A PRKAA1 MYH7 MAPK9 CALR EGF YWHAE TPI1 BNIP3 C3 CFTR RGS2 GRIN1 CYP2B6
CD36 MYH6 PKM TIMP3 G6PD SMAD3 EPO RARA GJA1 FOSL1 CKB SCD HSP90AA1 GCG ATP5F1A LBP ALDH2 DUSP6 HRAS COL18A1 NOX4 ITPR1 XIAP KCNH2 IRS1
GABRG2 ALDH1A1 MYL9 MDM2 EDNRB HSPD1 F2R MMP14 ATF6 CYP2C8 PRKG1 SLC2A2 CCNE1 COL4A1 S100A9 CTSB HSPA8 ERN1 RPS6 CD38 PDGFRB UGT1A6 MAP3K5 JAK1 GCLM
NFE2L1 IL5 PTGES ITGB3 TF MAPK10 TNFSF11 GABRA1 LYN FADD CTSD CSF2 ATF3 ITGB1 ANXA3 AGTR2 GPX2 HSF1 NEFL APEX1 SDC2 CP UGT1A1 HDAC1 PPP3CA
ITGA5 CD40LG CDC6 TXN SLC6A3 GH1 CYP3A5 ANGPTL4 UGT1A8 MSMO1 ALOX5 CCND3 CHAT GATA4 SELL EIF2S1 GRIN2A RGS4 COMT EPOR PHLDA1 POR MBP IDI1 DRD1
GABRB2 FGFR1 CASP4 TAGLN SLC16A1 GRIA1 MAP2 CASP12 PDIA3 FOSB ARC PECAM1 SGK1 UCP1 IFNB1 XRCC1 BDKRB2 SOD3 MMP13 AKT2 EIF4E CCND2 SQLE ADRA2A CBS
SLC22A7 TRIB3 GUCY1B1 HGF MAPT HMGCR TXNRD1 PTEN SULT1A1 PON1 PHGDH PER2 SLC12A1 CASP2 VDAC1 AVPR1A PRKCI SYN2 CD40 ENO2 ATP5F1B GLUL UCP3 S100A8 HOMER1
BCL3 CCNB1 ACACB ACLY JAK2 CHUK TGFA STAR TERT NDUFV2 BCL2L11 HPRT1 GSN GAD1 PINK1 MT1A ADRB2 TRPV1 IGFBP3 PRKCG TXNIP IGF2 RXRA OCLN ANXA1
SLC22A2 HSD17B12 STK11 GSK3A NAMPT LGALS1 ESR2 SLC29A1 GPX3 PTPRA OPRM1 GSTM2 ME1 GOT1 ESR1 MAOA HSP90B1 INSR NDRG1 PCSK2 FSHB HMGB1 NEFM AREG CRYAB
CCR5 FANCD2 CTSL AKR1B1 GADD45A IRF9 RAMP1 SERPINB5 PRKCZ EPHX1 ALAD CYP2D6 FGFR2 IL12A AHR TMSB4X IGFBP1 EIF2AK2 HMGCS1 TIMM23 SOX9 NFKBIB PDK4 ATF4 CCK
CAPN2 ID2 CPT1A G6PC1 PTHLH ABCC5 XRCC3 ADCY9 SMTN CREBBP CD14 TRAF2 PPARD JUND GDNF PPP1R1B OPA1 UROD PIK3R1 NR2F1 THBD GATA3 TGFBR1 CALM1 IRAK1
TGFBR2 HSD11B1 GRN EEF1A1 PKLR CALB1 NCF2 CSF1 TNFAIP3 HNF1A GABRB1 UCHL1 PDYN CA2 STMN1 MAPK7 MYOD1 GNAI2 CPE TSC2 FABP3 CXCL9 APAF1 GRIN2C INSIG2
TRAF3 HINT1 YBX3 ADRB1 STAT6 ADRA1B KNG1 GSTA4 COX6A1 PHB1 SLC11A2 PNP FASN ITGA2 SLC22A5 APOB ACACA CYP19A1 SERPINE2 FKBP1B ATXN3 TLR2 TGFB3 KLF9 BIRC2
FUBP1 KDR CRH IER3 RPL6 GPD2 ENPP2 UGT1A10 PDE4B HNF4A NTRK2 CSF1R KLHL24 SPTAN1 GABRA4 NPPC LTBR CSE1L KLF4 CCR2 SHC1 ERCC1 VASP CYC1 EFHD1
NPR1 MAP4 SSR4 MIR146A REL ATP2B1 PPP1R15A PDGFRA PPP1CA IDO1 CHEK2 NFATC3 TRPV6 GSTT1 PRDX6 NRP1 VDR SLC6A2 CKM POU5F1 AURKA GGT1 CRK DNM1L NES
CAPN1 EEF2 MAP1LC3B CDH2 HPCA CDKN2A STAT5A ALOX5AP CDKN1C H6PD INHBA SFPQ HSD3B1 PLCD4 ABCB11 CRIP2 ENO1 TFF1 ADA FGF7 FBN1 TK1 AQP1 FLT1 APOA1
GDF15 TOP2A ERBB2 SESN1 GNAS HMGCS2 NPY1R CYP2C19 LCN2 OAT GSTM3 AGR2 PDHA1 BMP2 CCNL1 BMP4 GAST GPAM PDIA4 GPT PRDX2 SLC3A2 ASS1 NTS NME1
PMAIP1 DPYSL2 ILK GADD45G RAN FADS1 AR PKD1 NAIP NKX2-1 CNN1 PTN COX5A MMP7 CES2 MME ADORA3 GFRA1 CCT2 PDK2 CA4 SQSTM1 TMPO CD68 DNMT3B
HBEGF COL2A1 ACHE FOSL2 ABCG1 GAS6 ABL1 ATP5MG AKR1C1 TNFRSF10B RPS6KA1 CD24 ARG1 LDHB PLA2G4A CD86 PA2G4 PPL CAPZB REV1 CLDN1 MYLK CHRNA4 IL13 APOC1
MAOB HADH RBP1 FGFR3 ATP5F1C ECH1 ACSL5 MT3 MT-CO1 EPHX2 EEF1G GNB1 PRKAA2 AQP2 GAP43 TIMM17B GRIA2 ADORA2B FST RET SHH ACTG2 PGF ANXA5 MGLL
SMOX FMO5 PTCH1 TUBA3C SERPINB2 ABCA1 MMD2 NFATC4 TNC CYP26A1 UNG UGT2B7 CSNK2A1 ADAM17 DNMT1 CDC25B RRM2 ATP1A1 GHR H2BC5 OSBPL1A PPP1R2 SLC8A1 PLK2 IGFBP2
CCNB2 FKBPL S100G DBH TACC3 KRT17 VIP S100A6 ADCY6 GSTA3 UGT1A9 SMAD2 COL11A1 NR2F2 BHLHE40
